Organism: Homo sapiens
Source: Alliance of Genome Resources disease annotations
Evidence codes: IAGP association of genotype and phenotype

Associated genes (1):
- ALG9 (ALG9 alpha-1,2-mannosyltransferase): implicated, IAGP

Disease: congenital disorder of glycosylation Il
A congenital disorder of glycosylation I that is characterized by progressive microcephaly, hypotonia, developmental delay, drug-resistant infantile epilepsy, and hepatomegaly and has material basis in homozygous mutation in the ALG9 gene on chromosome 11q23.
Identifier: DOID:0080564
Synonyms: ALG9 CONGENITAL DISORDER OF GLYCOSYLATION; CDG1L; CDG Il; CDGIl; congenital disorder of glycosylation 1l; congenital disorder of glycosylation, type 1L
Parent terms: is a congenital disorder of glycosylation type I; is a autosomal recessive disease
